Organism: Candida dubliniensis CD36
Source: Gene Ontology annotations
Aspect: molecular function
Evidence codes: IEA electronic annotation

Genes annotated directly (1):
- NTG1: enables, IEA

GO term: 5-hydroxymethyluracil DNA N-glycosylase activity
Catalysis of the removal of 5-hydroxymethyluracil bases by cleaving the N-C1' glycosidic bond between the oxidized pyrimidine and the deoxyribose sugar.
Identifier: GO:0034043
Synonyms: 5-hmU DNA N-glycosylase activity
Parent terms: is a oxidized pyrimidine nucleobase lesion DNA N-glycosylase activity
